nphp1
Homo sapiens, Harmonizome dataset GeneRIF Biological Term Annotations

nephronophthisis 1 (juvenile). This gene encodes a protein with src homology domain 3 (SH3) patterns. This protein interacts with Crk-associated substrate, and it appears to function in the control of cell division, as well as in cell-cell and cell-matrix adhesion signaling, likely as part of a multifunctional complex localized in actin- and microtubule-based structures. Mutations in this gene cause familial juvenile nephronophthisis type 1, a kidney disorder involving both tubules and glomeruli. Defects in this gene are also associated with Senior-Loken syndrome type 1, also referred to as juvenile nephronophthisis with Leber amaurosis, which is characterized by kidney and eye disease, and with Joubert syndrome type 4, which is characterized by cerebellar ataxia, oculomotor apraxia, psychomotor delay and neonatal breathing abnormalities, sometimes including retinal dystrophy and renal disease. Multiple transcript variants encoding different isoforms have been found for this gene. [provided by RefSeq, Jul 2008] (NCBI Entrez Gene Database, 4867)

Set type: biological term
Association: gene-biological term associations from literature-supported statements describing functions of genes
Measurement: association by literature curation

Genes (7):
- AHI1 (Abelson helper integration site 1)
- CEP290 (centrosomal protein 290)
- NPHP1 (nephrocystin 1)
- NPHP3 (nephrocystin 3)
- NPHP4 (nephrocystin 4)
- PKD1 (polycystin 1, transient receptor potential channel interacting)
- RPGRIP1L (RPGRIP1 like)
